Disease: seizures, early-onset, with neurodegeneration and brain calcifications
Species: Homo sapiens
Database: GenCC gene-disease validity submissions
Identifier: MONDO:0030033

Genes (1):
- NRROS (negative regulator of reactive oxygen species): moderate (autosomal recessive, Ambry Genetics); definitive (autosomal recessive, ClinGen) PMID:28459434 PMID:29909984; strong (autosomal recessive, Illumina) PMID:28459434 PMID:29909984; strong (autosomal recessive, Labcorp Genetics (formerly Invitae)) PMID:32100099 PMID:32197075; 2 more
